WP_ROS_IN_COVID_19_ENDOTHELIAL_DYSFUNCTION
Homo sapiens, MSigDB 2026.2.Hs, WikiPathways

ROS in COVID 19 endothelial dysfunction

Exact source: WP5258

Members (8):
ACE2, ICAM1, IFNA1, IFNAR1, NFKB1, NOX1, TNF, TNFRSF1A
